Exencephaly (MP:0000914)
Mus musculus, Enrichr library KOMP2 Mouse Phenotypes 2022

Set type: genes associated with a phenotype
Resource: https://www.mousephenotype.org/

Genes (10):
Snx3 Smg9 Ubn2 Gramd1b Slc25a1 Tmem209 Grhl2 Sec24b Atp13a1 Shroom3
